# locomotion reduced WBPhenotype:0001213

Organism: Caenorhabditis elegans
Source: WormEnrichr library Phenotypes WormBase 2018
Set type: genes associated with a phenotype

Genes (79):
21ur-466 21ur-491 21ur-7395 21ur-8062 21ur-8262 acs-20 act-1 act-3 atn-1 bar-1 C13A2.8 cdc-42 cox-5B cst-1 cst-2 cua-1 cyk-1 cyp-13A4 daf-16 daf-2 deb-1 exc-14 F32F2.4 F53E2.2 fahd-1
fat-2 fat-6 fat-7 hgap-2 hsf-1 lsm-1 lsm-3 mag-1 mdt-15 mec-1 mec-2 npr-2 pals-22 pals-25 paqr-2 paqr-3 pat-2 pat-3 pat-4 pat-6 pqn-96 ptr-23 sacm-1L sbp-1 shc-1
spg-7 srd-42 tbc-7 tlf-1 tln-1 top-1 uig-1 ulp-4 unc-103 unc-112 unc-119 unc-120 unc-26 unc-43 unc-45 unc-51 unc-52 unc-60 unc-68 unc-69 unc-70 unc-82 unc-89 unc-95 unc-96
unc-97 vps-33.1 wip-1 zyx-1
